UDP-glucose:hexose-1-phosphate uridylyltransferase activity
Homo sapiens, Gene Ontology annotations

Catalysis of the reaction: alpha-D-galactose 1-phosphate + UDP-D-glucose = alpha-D-glucose 1-phosphate + UDP-D-galactose.

Identifier: GO:0008108
Parent terms: is a uridylyltransferase activity
Aspect: molecular function
Evidence codes: EXP inferred from experiment; IBA biological aspect of ancestor; IDA direct assay; IEA electronic annotation; TAS traceable author statement

Genes annotated directly (1):
- GALT (galactose-1-phosphate uridylyltransferase): enables, EXP PMID:1897530; EXP PMID:22461411; IDA PMID:27005423; TAS; 2 more
